Gene set: Vascular malposition
Species: Homo sapiens
Database: Enrichr library Rare Diseases AutoRIF ARCHS4 Predictions
Set type: genes associated with a disease
Resource: https://amp.pharm.mssm.edu/geneshot/

Genes (200):
A1CF, A2M, A2ML1, ABCB11, ABCB4, ABCG8, ACOT12, ACOX2, ACSM2A, ACSM2B, ACSM5, ADH1A, ADH1B, ADH1C, ADH4, ADH6, AFM, AGT, AGXT, AGXT2, AHNAK2, AKR1C4, ALB, ALDH1L1, ALDH3A2,
ALDH4A1, AMBP, ANG, ANGPTL3, AOX1, APCS, APOA5, APOC1, APOC4-APOC2, APOF, APOH, ARG1, ASGR2, BAAT, BHMT, BHMT2, C1R, C1S, C3P1, C4A, C4B, C4BPA, C5, C6, C8A,
C8B, C9, CERS3, CFB, CFH, CFHR2, CFHR3, CFHR4, CFHR5, CFI, CGNL1, CLDN1, CNFN, CPB2, CRNN, CYB5A, CYP2A6, CYP2B6, CYP2C19, CYP2C8, CYP2C9, CYP2D6, CYP2E1, CYP4A11, CYP4A22,
CYP8B1, DMKN, DPYS, DSC3, DSP, EHHADH, EPHX1, EVPL, F11, F12, F13B, F2, F7, F9, FCN2, FGA, FGB, FGG, FGL1, FLG2, FMO3, FTCD, G6PC1, GBP7, GJB1,
GLYAT, GNMT, GRHL3, GYS2, H6PD, HAO1, HAO2, HGD, HGFAC, HP, HPD, HPN, HPR, HPX, HRG, HSD11B1, HSD17B6, IL36RN, INHBC, ITIH1, ITIH2, ITIH3, ITIH4, KLK13, KNG1,
KRT78, MAT1A, MBL2, MGST1, MST1, MST1P2, MTARC2, MTND4P20, MUC21, MUC22, MUC7, NCCRP1, NR1H4, NR1I2, ORM1, ORM2, OTC, PAH, PCK1, PERP, PGLYRP2, PLG, PLGLB2, PON1, POR,
PPL, PROC, PRODH2, RARRES2, RGN, RP4-608O15.3, RP5-966M1.6, SAA4, SCEL, SEC16B, SERPINA1, SERPINA4, SERPINA5, SERPINC1, SERPIND1, SERPINF1, SERPINF2, SERPING1, SH3D19, SHMT1, SLC22A1, SLC22A10, SLC22A7, SLC25A47, SLC27A2,
SLC2A2, SLC38A3, SLC39A14, SLCO1B1, SLCO1B3, SLK, SPINK5, SPRR3, SPTBN1, SULT2A1, TAT, TDO2, TF, TJP2, TMPRSS6, TRIM29, UGT1A3, UGT1A4, UGT2B10, UGT2B27P, UGT2B4, UGT2B7, UROC1, VTN, ZNF750
